Set: NCIH292 LUNG TenPx36
Species: Homo sapiens
Database: Enrichr library CCLE Proteomics 2020
Set type: proteins with high abundance in a cell line or tissue by mass spectrometry
Resource: https://portals.broadinstitute.org/ccle

Genes (944):
AAAS, AADAT, ABCB10, ABCC10, ABCD3, ABHD17B, ABHD17C, ABHD4, ABTB3, ACADL, ACADS, ACE2, ACOT4, ACP2, ACP6, ACSF2, ACSL3, ACTN1, ACTN4, ADAM8, ADAMTSL4, ADCY6, ADD2, ADGRF5, ADGRG1,
AFAP1, AFG1L, AGAP2, AGPS, AIF1, AIF1L, AK3, ALAS1, ALCAM, ALDH1B1, ALDH5A1, ALG13, ALG9, ALX4, AMACR, AMFR, AMIGO2, ANAPC1, ANAPC10, ANAPC11, ANAPC5, ANAPC7, ANG, ANKFY1, ANKRD13C,
ANKRD13D, ANKRD2, ANKRD24, ANKRD36C, ANKRD40, ANO9, ANXA3, ANXA8, APBA3, APLP2, APOB, APOBEC3A, APOBEC3B, AQP3, ARFRP1, ARHGAP21, ARHGAP23, ARHGEF12, ARHGEF17, ARL1, ARL6IP1, ARRDC1, ASCC1, ATAD1, ATL3,
ATP2A2, ATP5F1A, ATP8B1, ATP9A, ATPAF1, ATPSCKMT, AUH, AURKB, AXL, B3GNT3, B3GNT7, B3GNT9, B4GALT1, B4GALT4, B4GALT5, BACE2, BAD, BAHCC1, BAIAP2, BAK1, BAZ2B, BCL2L1, BCL2L12, BCL6, BEND7,
BET1L, BHLHE40, BMPR1A, BMPR2, BNC1, BRWD1, BTBD2, BTG3, C17orf75, C1GALT1, C1R, C1RL, C1S, C2CD3, C6orf132, CAVIN2, CCDC120, CCDC138, CCDC180, CCDC47, CCDC71, CCNB3, CCNK, CCNL1, CD14,
CD151, CD19, CD79B, CDC16, CDC23, CDC27, CDC42BPG, CDC73, CDH1, CDH13, CDH2, CDH3, CDH5, CDK5RAP1, CDK5RAP3, CDYL, CEL, CELF2, CELSR3, CENPN, CENPO, CEP135, CEP152, CEP95, CFB,
CGB2, CGN, CGRRF1, CHCHD5, CHD5, CHIC2, CHST14, CLDN1, CLDN12, CLDND1, CLEC2D, CLEC3B, CLK1, CLK2, CLK3, CLK4, CLOCK, CLPTM1, CLPX, CLTC, CMTM6, CNIH1, CNNM3, COBL, COL26A1,
COL4A6, COL7A1, COMTD1, COP1, COQ3, COQ6, COQ7, COQ8B, COX14, COX18, COX7B, COXFA4L3, CPAP, CPD, CRACR2B, CRAMP1, CRB2, CRIM1, CROT, CRY1, CRYBG1, CSF1, CSNK1A1, CST6, CTDSPL,
CTNNA1, CTNNA2, CTNNB1, CTNND1, CTR9, CTSL, CTSO, CTSV, CXCL6, CYP7B1, CYTL1, DAPK3, DDB1, DDB2, DDR1, DDX20, DEF8, DENND2B, DENND4B, DHRS7B, DHTKD1, DHX29, DHX9, DICER1, DLAT,
DLG2, DLG5, DLST, DMBT1, DNAJB12, DNAJC10, DOCK5, DOCK9, DOLK, DSG2, DSG3, DTX2, DUOX1, DYNLL2, DYRK1B, DYSF, ECHDC1, ECHDC2, EFCAB14, EFEMP1, EFNA1, EGFR, EHF, EI24, ELL2,
ELMO3, ELN, EMC1, EMC2, ENDOD1, ENPP5, EOGT, EPHB4, EPHB6, EPN3, EPS8L2, ERAP1, ERBB4, ERBIN, ERCC3, ERLEC1, ERMP1, ESRRA, ESYT2, ETHE1, EVPL, EXOG, EXOSC2, EXOSC9, EXPH5,
EXT2, F3, FADS1, FAM111A, FAM171B, FAM76B, FAM8A1, FAR1, FARS2, FASTKD2, FASTKD3, FASTKD4, FAT1, FBXL6, FBXO10, FCER2, FCGR2B, FHIP1A, FKRP, FLII, FLOT1, FLOT2, FMN1, FOLR1, FOSB,
FOSL1, FOSL2, FOXRED1, FRMD6, FSTL3, FTH1, FYCO1, FZD2, FZD6, FZD7, GAL3ST1, GALNT1, GALNT12, GALNT5, GALNT6, GAS6, GASK1B, GATB, GCDH, GCG, GCNT1, GDAP2, GFM2, GLE1, GLT8D1,
GLUD1, GNA11, GNAQ, GNG12, GOLGA1, GOLGA4, GOLGA7, GOLPH3, GOPC, GOT2, GPC1, GPD2, GPHRB, GPRC5A, GREB1, GSTK1, GTF3C5, GTPBP8, H1-1, HACD2, HAND2, HCAR2, HECTD1, HEMK1, HIVEP2,
HLA-DRB4, HMGXB3, HNRNPH3, HOMER3, HPS6, HPSE, HRAS, HSD17B12, HSPA4L, HTATIP2, ICE2, IER5, IFFO1, IFNAR1, IFNAR2, IFNGR1, IGF1R, IGFBP4, IGFBP6, IGLL5, IKBIP, IL15RA, IL4R, IL6ST, INAVA,
INO80, INPP5A, INSR, INTS1, INTS6, INTS8, INVS, IQCE, IQGAP3, IRF6, IRX2, ITCH, ITFG1, ITGA3, ITM2B, ITPR3, ITPRIP, JARID2, JRKL, JUNB, KAT2A, KCNK1, KCNN4, KCTD13, KCTD18,
KCTD3, KDM5B, KDM6A, KIDINS220, KIF14, KIF1C, KIF20A, KIFBP, KLHDC7A, KLHL12, KMT2A, KMT5B, KRT72, L1RE1, L3MBTL2, LACTB, LAD1, LAMA5, LAMB3, LAMP1, LAMTOR1, LAMTOR2, LAMTOR3, LARS2, LATS2,
LDLR, LEPROT, LGALS8, LMBRD1, LMOD1, LONP2, LPCAT2, LPGAT1, LRG1, LRMDA, LRP10, LRP11, LRP4, LRRC25, LRRC8A, LRRC8D, LRRC8E, LRTM3, LTBP2, LTBR, LVRN, LY6D, LZTS2, MAIP1, MAN2A1,
MAN2B2, MAPK8IP3, MARCHF5, MARCHF6, MARVELD3, MAU2, MBNL3, MCM3AP, MCTP2, ME2, MED14, MEGF8, MEN1, METRNL, METTL15, MFN1, MFSD6, MGARP, MGAT1, MGST3, MIB1, MICALL2, MICU1, MICU2, MIGA2,
MINPP1, MISP, MKNK2, MLYCD, MMGT1, MOCS1, MPRIP, MPZL2, MR1, MREG, MRM2, MRPL11, MRPL18, MRPL19, MRPL24, MRPL37, MRPL44, MRPS2, MRPS27, MRS2, MT-ND1, MT-ND5, MTA3, MTARC1, MTARC2,
MTFR2, MTHFD1L, MTMR2, MUC4, MYH14, MYO18A, MYO1B, MYO5B, MYOF, MYORG, MYOZ2, NADK2, NAT10, NAV2, NCEH1, NCF4, NCLN, NCOA4, NDFIP1, NDUFA10, NDUFA11, NDUFA13, NDUFA3, NDUFA9, NDUFB10,
NDUFB2, NDUFB3, NDUFB4, NDUFB5, NDUFB8, NDUFC1, NDUFC2, NDUFS1, NDUFS2, NDUFS7, NDUFV1, NECTIN4, NEIL1, NHS, NID2, NIPAL1, NIPBL, NIPSNAP2, NLRP1, NLRX1, NME6, NOA1, NOMO2, NPAS2, NR2F6,
NR3C2, NRDE2, NTN4, NUDT6, NUMA1, NUP107, NUP133, NUP155, NUP160, NUP188, NUP205, NUP85, NUP93, OAT, OBSL1, OCLN, ODR4, OGDH, OGDHL, OLFML2A, OLR1, OPHN1, ORC1, OSBPL3, OSMR,
OXA1L, PACSIN3, PALS1, PANX1, PATJ, PCDH7, PCDHGB3, PCDHGB7, PCNX3, PCYOX1, PDCD6, PDGFD, PDP1, PDPR, PDZK1IP1, PEX13, PEX16, PGGHG, PGK2, PHETA1, PHF11, PHKG2, PHLDB2, PHLPP1, PHYH,
PI3, PI4K2A, PIAS4, PIGB, PIGG, PIGQ, PIK3C2A, PIP4P1, PKD2, PKP2, PKP3, PLAG1, PLAUR, PLD1, PLD2, PLEKHA7, PLEKHA8, PLEKHH3, PLPP3, PLRG1, PLXNA1, PLXNA2, PLXNB1, PNPLA4, PNPT1,
POF1B, POGLUT3, POLDIP2, POLR1A, POLR1B, POLR1E, POLR2A, POLR2E, POLR2L, POMGNT1, PON3, PPIC, PPP1CA, PPP1R13L, PPP1R3F, PPP4R4, PPT2, PROM2, PSG6, PTGES, PTGR3, PTGS2, PTPMT1, PTPN13, PTPN2,
PTPRE, PTPRF, PTPRU, PTTG1IP, PUF60, PXYLP1, QARS, QRSL1, RAB11B, RAB11FIP5, RAB17, RAB25, RAB32, RAB43, RAB5B, RAB6A, RAD50, RAI14, RALA, RALBP1, RAP2B, RAPGEF3, RARRES1, RASAL2, RBBP5,
RBM12B, RCC1L, RCE1, RCOR2, REEP3, RELT, RETREG3, RGS20, RHOD, RIMKLB, RIOX1, RMDN1, RND3, RNF128, RNF13, RNF149, RNF167, RNLS, ROMO1, RPP25L, RPP30, RPP38, RRAS2, RTKN, RUFY2,
RXYLT1, S100A14, SAA2, SACK1D, SCD5, SCFD1, SCO1, SCPEP1, SDC1, SDHA, SDHAF2, SDR16C5, SEC61B, SEH1L, SEMA3B, SEMA3F, SEMA6B, SEPTIN10, SEPTIN9, SERINC1, SERINC3, SERPINB2, SERPINB6, SERPINB7, SETD1B,
SETD9, SEZ6L, SF3B3, SFRP1, SH2B3, SH2D3A, SH3BGR, SHISA4, SHKBP1, SIAE, SIGIRR, SIK2, SLC12A6, SLC15A2, SLC16A2, SLC16A3, SLC1A3, SLC25A3, SLC26A6, SLC27A2, SLC27A3, SLC2A4RG, SLC30A1, SLC35A1, SLC35A3,
SLC35B2, SLC35C1, SLC35F2, SLC35F5, SLC35F6, SLC36A1, SLC38A1, SLC39A8, SLC3A2, SLC49A4, SLC4A10, SLC52A2, SLC6A11, SLC6A14, SLC71A2, SLC75A1, SLC7A5, SMC1A, SMC1B, SMC3, SMOC1, SMPD2, SMU1, SNRNP35, SNTB2,
SNX29P2, SNX33, SNX7, SORBS2, SOWAHC, SP140L, SPAG1, SPECC1, SPINT1, SPNS1, SPOCK2, SPOPL, SPRYD7, SPTAN1, SPTBN1, SPTBN4, SPTLC1, SQOR, SRGAP3, SRPRA, SRPRB, SSH1, STAG2, STBD1, STEAP3,
STEAP4, STK11IP, STK16, STOM, STRA13, STX3, STX5, SUMF1, SUN1, SUPT3H, SURF1, SUSD2, SVEP1, SYNE2, SYNJ2BP, SYTL4, TACO1, TACSTD2, TASOR, TAX1BP1, TAX1BP3, TBC1D2, TBC1D23, TCTN2, TEAD1,
TEAD3, TESK1, THEM6, TICAM2, TIMM23, TIMM29, TINF2, TJP1, TJP2, TLCD1, TLR2, TLR3, TM7SF3, TM9SF1, TM9SF3, TM9SF4, TMBIM1, TMC4, TMED1, TMED10, TMED2, TMEM11, TMEM120B, TMEM126A, TMEM126B,
TMEM127, TMEM132B, TMEM147, TMEM14C, TMEM185B, TMEM223, TMEM248, TMEM258, TMEM39B, TMEM63B, TMEM9B, TMOD3, TMTC3, TMX2, TNFAIP2, TNFRSF10C, TNFRSF1A, TNKS2, TNS4, TOB1, TOGARAM1, TOP3A, TOPORS, TOR1A, TRAF4,
TRAPPC10, TRAPPC2, TRAPPC9, TRIM14, TRIM16, TRIM29, TRPM2, TSPAN1, TSPAN13, TSPAN3, TSPAN4, TSPAN6, TTC17, TYK2, TYSND1, UBTD1, UBXN11, UFL1, UFSP2, UHRF2, ULBP2, UNC13D, UNC93B1, UQCC3, URB1,
USE1, USP33, UTRN, VANGL1, VGLL1, VPS9D1, VRK2, VTI1A, VTI1B, VWA8, WDFY2, WDR82, WFDC2, WNT10A, WWC1, WWP1, WWP2, XIRP1, XPR1, XYLT1, YES1, YIPF6, ZBTB4, ZDHHC13, ZDHHC17,
ZDHHC20, ZDHHC6, ZDHHC7, ZFP3, ZFPL1, ZFYVE21, ZFYVE27, ZKSCAN2, ZMPSTE24, ZMYM1, ZNF28, ZNF445, ZNF446, ZNF544, ZNF552, ZNF808, ZSCAN25, ZSCAN9, ZSWIM3
